PMC3746082 F3
Homo sapiens, Enrichr library PFOCR Pathways 2023

Study: PMC3746082
Set type: genes read from a pathway figure of a published paper
Resource: https://pfocr.wikipathways.org/

Genes (10):
CCR2 GC IL6R MMP13 MMP9 MTOR SRC SYK TNF TRAF6
